# SVEINSSON CHORIORETINAL ATROPHY

Organism: Homo sapiens
Source: DisGeNET, all sources
Class: Disease or Syndrome

Score 0.3 or more (1):
TEAD1

Score below 0.1, mostly text-mined (138):
EGFR, KLK3, CDKN2A, IFNG, TNF, PTPN22, FAS, GCG, HLA-DRB1, IFNA1, IFNA13, IL10, IL17A, PLAG1, PROS1, CCL5, VEGFA, NPEPPS, PSAT1, RETN, H3P10, ACTB, APOA1, APOD, AR,
BDNF, BRCA1, CASP3, CAT, CCNB1, CDC42, CHGA, CRP, CTLA4, CYP1B1, CYP2C19, DLG4, EBF1, EDNRA, EGF, ENO2, EPHB2, ERBB2, ESRRA, FCGR3A, FOXO1, FOXO3, GAD1, GDF1, GLI1,
GNAO1, GPX3, HLA-DQA1, HLA-DQB1, HLA-DQB2, HSPA1B, TNC, IDS, IGF1R, IGF2R, IGFBP4, IL1RN, IL2, IL2RA, IL4, IL6, IL16, CXCL10, IRS1, MC2R, MGMT, MLH1, MMP9, MPO, MRC1,
MSH2, NPTX1, ODC1, OPRM1, PDE4A, PDGFRA, PIK3CA, PIK3CB, PIK3CD, PIK3CG, POMC, MAPK1, MAPK3, PRTN3, PSG1, PSG2, PSG7, RNH1, RPE, CCL3, CXCL12, SNCA, SOD1, SPP1, SREBF1,
STAT1, SYCP1, TRBV20OR9-2, TERT, TGFB3, TTR, VDR, CDR3, NRP1, PCSK7, ACTR2, TCIRG1, GPNMB, PPP1R13L, KDM2A, ICOSLG, CD274, IL23A, SHC3, PTOV1, SLC50A1, CTDSP1, SCPEP1, VKORC1, ATP8B4,
PDCD1LG2, SBF2, UCN3, SLC5A8, LINC01193, MIR130B, MIR152, MIR182, MIR21, MIR27A, PSG8, NCF1, CASP12

UMLS: C1862382
